GO term: interleukin-9-mediated signaling pathway
Species: Gallus gallus
Database: Gene Ontology annotations
Description: The series of molecular signals initiated by interleukin-9 binding to its receptor on the surface of a target cell, and ending with the regulation of a downstream cellular process, e.g. transcription.
Identifier: GO:0038113
Synonyms: IL-9-mediated signaling pathway; interleukin-9-mediated signalling pathway
Parent terms: is a cytokine-mediated signaling pathway; part of cellular response to interleukin-9
Aspect: biological process
Evidence codes: IBA biological aspect of ancestor; IEA electronic annotation

Genes annotated directly (1):
- IL9R (interleukin 9 receptor): involved in, IBA

Genes annotated directly: involved in, IEA (4):
- JAK1 (Janus kinase 1)
- JAK3 (Janus kinase 3)
- STAT1 (signal transducer and activator of transcription 1)
- STAT3 (signal transducer and activator of transcription 3)
